# EPIANDROSTERONE

Organism: Homo sapiens
Source: Probes & Drugs

Targets (8):
- CAWG_05553: cellular pActivity 5.25
- AKR1B1 (aldo-keto reductase family 1 member B): biochemical pActivity 4.43
- AKR1B10 (aldo-keto reductase family 1 member B10): biochemical pActivity 6.5
- KMT2A (lysine methyltransferase 2A): biochemical pActivity 4.4
- MEN1 (menin 1): biochemical pActivity 4.4
- CYP3A4 (cytochrome P450 family 3 subfamily A member 4): biochemical pActivity 4.7
- GPBAR1 (G protein-coupled bile acid receptor 1): cellular pActivity 5.5
- G6PD (glucose-6-phosphate dehydrogenase): biochemical pActivity 5.47; cellular pActivity 5.03
